microRNA: mmu-miR-6932-5p
Species: Mus musculus
Database: DIANA-TarBase v9

Targets supported by HITS-CLIP (1):
- Otud4 (OTU domain containing 4)
